# Hereditary Neoplastic Syndromes

Organism: Rattus norvegicus
Source: Rat Genome Database disease ontology annotations
Further genes annotated only to more specific terms: 373
Evidence codes: ISO sequence orthology

The condition of a pattern of malignancies within a family, but not every individual's necessarily having the same neoplasm. Characteristically the tumor tends to occur at an earlier than average age, individuals may have more than one primary tumor, the tumors may be multicentric, usually more than 25 percent of the individuals in direct lineal descent from the proband are affected, and the cancer predisposition in these families behaves as an autosomal dominant trait with about 60 percent penetrance.

Genes annotated directly (237):
- Abraxas1: ISO from ClinVar PMID:17525340; ISO from ClinVar PMID:24240112
- Acd: ISO from ClinVar PMID:25741868
- Acsl6: ISO from ClinVar PMID:18487285
- Adgrv1: ISO from ClinVar PMID:17963004
- Aip: ISO from ClinVar PMID:12213383
- Akt1: ISO from ClinVar PMID:24728327; ISO from ClinVar PMID:25741868
- Alk: ISO from ClinVar PMID:15517393; ISO from ClinVar PMID:16199547
- Aopep: ISO from ClinVar PMID:08103176
- Apc: ISO from ClinVar PMID:10051640; ISO from ClinVar PMID:10077047; ISO from ClinVar PMID:23700467; 16 more
- Arb2a: ISO from ClinVar PMID:17963004
- Arl14epl: ISO from ClinVar PMID:17963004
- Atg12: ISO from ClinVar PMID:17963004
- Atm: ISO from ClinVar PMID:100011; ISO from ClinVar PMID:10023947; ISO from ClinVar PMID:22529920; 34 more
- Atr: ISO from ClinVar PMID:25741868
- Axin2: ISO from ClinVar PMID:11017067; ISO from ClinVar PMID:15042511
- Bap1: ISO from ClinVar PMID:1058963; ISO from ClinVar PMID:1189319; ISO from ClinVar PMID:16199547
- Bard1 (BRCA1 associated RING domain 1): ISO from ClinVar PMID:1; ISO from ClinVar PMID:11807980
- Blm: ISO from ClinVar PMID:10069810
- Bmpr1a: ISO from ClinVar PMID:10881198
- Brca1: ISO from ClinVar PMID:10090482; ISO from ClinVar PMID:10090881; ISO from ClinVar PMID:10196379; 75 more
- Brca2: ISO from ClinVar PMID:1; ISO from ClinVar PMID:10359546; ISO from ClinVar PMID:16168123; 45 more
- Brip1: ISO from ClinVar PMID:11301010; ISO from ClinVar PMID:32295079; ISO from ClinVar PMID:32427313
- C18h5orf46: ISO from ClinVar PMID:17963004
- C8h11orf65: ISO from ClinVar PMID:100011; ISO from ClinVar PMID:10023947; ISO from ClinVar PMID:25957637; 20 more
- Camk2a: ISO from ClinVar PMID:18487285
- Camk4: ISO from ClinVar PMID:18487285
- Casr: ISO from ClinVar PMID:11807402; ISO from ClinVar PMID:22192860; ISO from ClinVar PMID:28492532
- Cast: ISO from ClinVar PMID:17963004
- Cbl: ISO from ClinVar PMID:19387008; ISO from ClinVar PMID:25741868
- Cbr4: ISO from ClinVar PMID:25741868
- Cdc25c: ISO from ClinVar PMID:18487285
- Cdc73: ISO from ClinVar PMID:12434154; ISO from ClinVar PMID:12960210
- Cdh1: ISO from ClinVar PMID:10037790; ISO from ClinVar PMID:10072428; ISO from ClinVar PMID:29025585; 4 more
- Cdk12: ISO from ClinVar PMID:25741868
- Cdk4: ISO from ClinVar PMID:10398427; ISO from ClinVar PMID:11756559
- Cdkn1b: ISO from ClinVar PMID:11986963; ISO from ClinVar PMID:15026335
- Cdkn2a (cyclin-dependent kinase inhibitor 2A): ISO from ClinVar PMID:10070944; ISO from ClinVar PMID:27095739; ISO from ClinVar PMID:27267843; 12 more
- Cdo1: ISO from ClinVar PMID:17963004
- Cebpa (CCAAT/enhancer binding protein alpha): ISO from ClinVar PMID:25741868
- Chek1: ISO from ClinVar PMID:25741868
- Chek2: ISO from ClinVar PMID:10617473; ISO from ClinVar PMID:28152038; ISO from ClinVar PMID:28195393; 20 more
- Ciao1: ISO from ClinVar PMID:25741868
- Commd10: ISO from ClinVar PMID:17963004
- Ctnna1: ISO from ClinVar PMID:16199547; ISO from ClinVar PMID:17576681
- Dcp2: ISO from ClinVar PMID:18487285
- Ddx41: ISO from ClinVar PMID:25741868
- Dhfr: ISO from ClinVar PMID:16199547
- Diaph1 (diaphanous-related formin 1): ISO from ClinVar PMID:17963004
- Dicer1: ISO from ClinVar PMID:15242644; ISO from ClinVar PMID:15987463
- Dnd1: ISO from ClinVar PMID:17963004
- Efcab10: ISO from ClinVar PMID:25050558
- Egfr: ISO from ClinVar PMID:1111234672; ISO from ClinVar PMID:17576681
- Egln1: ISO from ClinVar PMID:21933857
- Epb41l4a: ISO from ClinVar PMID:17963004
- Epcam: ISO from ClinVar PMID:18572020; ISO from ClinVar PMID:20683652; ISO from ClinVar PMID:24033266
- Ercc2: ISO from ClinVar PMID:15494306
- Ercc4: ISO from ClinVar PMID:15159313
- Ercc5: ISO from ClinVar PMID:15682379
- Ezh2: ISO from ClinVar PMID:25741868
- Fam13b: ISO from ClinVar PMID:17963004
- Fam174a: ISO from ClinVar PMID:18487285
- Fam53c: ISO from ClinVar PMID:18487285
- Fanca: ISO from ClinVar PMID:17924555
- Fancb: ISO from ClinVar PMID:28492532
- Fancc: ISO from ClinVar PMID:08103176
- Fancd2: ISO from ClinVar PMID:25741868
- Fancf: ISO from ClinVar PMID:24728327; ISO from ClinVar PMID:25741868
- Fanci: ISO from ClinVar PMID:25741868
- Fancl: ISO from ClinVar PMID:19405097
- Fancm (FA complementation group M): ISO from ClinVar PMID:17289582; ISO from ClinVar PMID:19737859; ISO from ClinVar PMID:25741868
- Fbn2: ISO from ClinVar PMID:17963004
- Fbxl17: ISO from ClinVar PMID:18487285
- Fbxo11: ISO from ClinVar PMID:19250818; ISO from ClinVar PMID:25741868
- Fgf1: ISO from ClinVar PMID:17963004
- Fh: ISO from ClinVar PMID:10896297
- Flcn: ISO from ClinVar PMID:12204536
- Ftmt: ISO from ClinVar PMID:17963004
- G3bp1 (G3BP stress granule assembly factor 1): ISO from ClinVar PMID:17963004; ISO from ClinVar PMID:18487285
- Galnt10: ISO from ClinVar PMID:18487285
- Galnt12: ISO from ClinVar PMID:16199547; ISO from ClinVar PMID:17576681; ISO from ClinVar PMID:19617566; 1 more
- Gata2: ISO from ClinVar PMID:21670465; ISO from ClinVar PMID:21892162
- Gen1: ISO from ClinVar PMID:17576681; ISO from ClinVar PMID:25741868
- Gpc3: ISO from ClinVar PMID:24033266
- Gpr150: ISO from ClinVar PMID:18487285
- Gpx3: ISO from ClinVar PMID:17963004
- Grem1: ISO from ClinVar PMID:24033266; ISO from ClinVar PMID:25741868
- Hars1 (histidyl-tRNA synthetase 1): ISO from ClinVar PMID:17963004
- Hfe: ISO from ClinVar PMID:10381492
- Hoxb13: ISO from ClinVar PMID:15964834; ISO from ClinVar PMID:17576681
- Hras: ISO from ClinVar PMID:24033266
- Il13: ISO from ClinVar PMID:18487285
- Il3: ISO from ClinVar PMID:17963004
- Insl6: ISO from ClinVar PMID:25741868
- Jak2: ISO from ClinVar PMID:25741868
- Jakmip2: ISO from ClinVar PMID:17963004
- Kcnk12: ISO from ClinVar PMID:24728327
- Kif1b: ISO from ClinVar PMID:16199547; ISO from ClinVar PMID:17576681; ISO from ClinVar PMID:25741868
- Kit: ISO from ClinVar PMID:10224103; ISO from ClinVar PMID:10554798; ISO from ClinVar PMID:11073817; 1 more
- Klln: ISO from ClinVar PMID:12844284
- Lmnb1: ISO from ClinVar PMID:18487285
- Lrrc56: ISO from ClinVar PMID:21403836
- Lztr1: ISO from ClinVar PMID:16199547
- Macir: ISO from ClinVar PMID:17963004
- Macroh2a1: ISO from ClinVar PMID:18487285
- Man2a1: ISO from ClinVar PMID:18487285
- Max: ISO from ClinVar PMID:1459463
- Mbd4: ISO from ClinVar PMID:25741868
- Mblac2: ISO from ClinVar PMID:17963004
- Men1: ISO from ClinVar PMID:10022445; ISO from ClinVar PMID:10027401; ISO from ClinVar PMID:33853118; 8 more
- Met: ISO from ClinVar PMID:10327054
- Mitf (melanocyte inducing transcription factor): ISO from ClinVar PMID:10578055; ISO from ClinVar PMID:17576681; ISO from ClinVar PMID:22012259
- Mlh1: ISO from ClinVar PMID:08808596; ISO from ClinVar PMID:10037723; ISO from ClinVar PMID:18094436; 30 more
- Mlh3: ISO from ClinVar PMID:11317354; ISO from ClinVar PMID:11586295; ISO from ClinVar PMID:25637381; 1 more
- Mpz: ISO from ClinVar PMID:12807974
- Mre11: ISO from ClinVar PMID:10612394
- Msh2: ISO from ClinVar PMID:10023327; ISO from ClinVar PMID:10077621; ISO from ClinVar PMID:18550572; 31 more
- Msh3: ISO from ClinVar PMID:11470537
- Msh6 (mutS homolog 6): ISO from ClinVar PMID:10348829; ISO from ClinVar PMID:10413423; ISO from ClinVar PMID:10471527; 17 more
- Msr1: ISO from ClinVar PMID:12244320
- Mutyh: ISO from ClinVar PMID:10612827; ISO from ClinVar PMID:10713439; ISO from ClinVar PMID:28202063; 7 more
- Myo15b (myosin XVB): ISO from ClinVar PMID:25741868
- Myot: ISO from ClinVar PMID:18487285
- Nbn: ISO from ClinVar PMID:10398434; ISO from ClinVar PMID:11062235; ISO from ClinVar PMID:33309985; 6 more
- Ndfip1: ISO from ClinVar PMID:18487285
- Ndufa2 (NADH:ubiquinone oxidoreductase subunit A2): ISO from ClinVar PMID:18487285
- Neurog1: ISO from ClinVar PMID:18487285
- Nf1: ISO from ClinVar PMID:10076878; ISO from ClinVar PMID:28068329; ISO from ClinVar PMID:28130400; 10 more
- Nf2: ISO from ClinVar PMID:10712203
- Nme5: ISO from ClinVar PMID:18487285
- Nop10: ISO from ClinVar PMID:25741868
- Nr3c1: ISO from ClinVar PMID:18487285
- Nrep: ISO from ClinVar PMID:18487285
- Nsd1: ISO from ClinVar PMID:25741868
- Nthl1: ISO from ClinVar PMID:12144783; ISO from ClinVar PMID:12840008
- Ntrk1: ISO from ClinVar PMID:20003389
- Omg (oligodendrocyte-myelin glycoprotein): ISO from ClinVar PMID:25741868
- Os9: ISO from ClinVar PMID:25741868
- Palb2: ISO from ClinVar PMID:100849; ISO from ClinVar PMID:16199547; ISO from ClinVar PMID:29758562; 6 more
- Palld: ISO from ClinVar PMID:25741868
- Pam: ISO from ClinVar PMID:18487285
- Pbrm1: ISO from ClinVar PMID:25741868
- Pcdha11: ISO from ClinVar PMID:18487285
- Pcdha12: ISO from ClinVar PMID:18487285
- Pcdha3: ISO from ClinVar PMID:17963004
- Pcdha4: ISO from ClinVar PMID:17963004
- Pcdha5: ISO from ClinVar PMID:18487285
- Pcdhb15 (protocadherin beta 15): ISO from ClinVar PMID:17963004
- Pcdhb21: ISO from ClinVar PMID:18487285
- Pcdhga11: ISO from ClinVar PMID:18487285
- Pcdhga4: ISO from ClinVar PMID:17963004
- Pcdhga8: ISO from ClinVar PMID:18487285
- Pcdhgb1: ISO from ClinVar PMID:18487285
- Pcdhgb8: ISO from ClinVar PMID:17963004
- Pcsk1: ISO from ClinVar PMID:18487285
- Pdgfra: ISO from ClinVar PMID:14699510; ISO from ClinVar PMID:15928335; ISO from ClinVar PMID:17568391
- Pdgfrb: ISO from ClinVar PMID:17963004
- Phox2b: ISO from ClinVar PMID:11953745; ISO from ClinVar PMID:12631670; ISO from ClinVar PMID:12640453
- Pik3ca: ISO from ClinVar PMID:28492532
- Pkd1: ISO from ClinVar PMID:12111193; ISO from ClinVar PMID:22558107; ISO from ClinVar PMID:22903760; 1 more
- Pms2 (PMS1 homolog 2, mismatch repair system component): ISO from ClinVar PMID:10037723; ISO from ClinVar PMID:28503822; ISO from ClinVar PMID:28514183; 7 more
- Pold1 (DNA polymerase delta 1, catalytic subunit): ISO from ClinVar PMID:10074927
- Pole: ISO from ClinVar PMID:15285897; ISO from ClinVar PMID:16199547
- Polr3g: ISO from ClinVar PMID:17963004
- Pot1: ISO from ClinVar PMID:16199547; ISO from ClinVar PMID:17576681
- Ppm1d: ISO from ClinVar PMID:25741868
- Ppp2r2a: ISO from ClinVar PMID:25741868
- Prelid2: ISO from ClinVar PMID:18487285
- Prkar1a: ISO from ClinVar PMID:10973256; ISO from ClinVar PMID:15371594
- Prob1: ISO from ClinVar PMID:18487285
- Ptch1: ISO from ClinVar PMID:10048928
- Pten: ISO from ClinVar PMID:10051160; ISO from ClinVar PMID:10051603; ISO from ClinVar PMID:25429968; 17 more
- Ptpn11 (protein tyrosine phosphatase, non-receptor type 11): ISO from ClinVar PMID:11704759
- Pyroxd1: ISO from ClinVar PMID:15096578; ISO from ClinVar PMID:25741868; ISO from ClinVar PMID:26467025; 1 more
- Rad21: ISO from ClinVar PMID:25741868
- Rad50 (RAD50 double strand break repair protein): ISO from ClinVar PMID:10415333; ISO from ClinVar PMID:10892749
- Rad51: ISO from ClinVar PMID:10807537; ISO from ClinVar PMID:25741868
- Rad51b: ISO from ClinVar PMID:16778173; ISO from ClinVar PMID:24139550; ISO from ClinVar PMID:25741868
- Rad51c: ISO from ClinVar PMID:122156; ISO from ClinVar PMID:12442171
- Rad51d: ISO from ClinVar PMID:10749867
- Raf1: ISO from ClinVar PMID:17603482
- Rasal1 (RAS protein activator like 1): ISO from ClinVar PMID:25741868
- Rb1: ISO from ClinVar PMID:10023315; ISO from ClinVar PMID:10486322; ISO from ClinVar PMID:10502774
- Rbbp6: ISO from ClinVar PMID:25741868
- Recql: ISO from ClinVar PMID:15096578; ISO from ClinVar PMID:16199547; ISO from ClinVar PMID:17576681
- Recql4: ISO from ClinVar PMID:10319867
- Reep5: ISO from ClinVar PMID:18487285
- Ret: ISO from ClinVar PMID:10024437; ISO from ClinVar PMID:10049754; ISO from ClinVar PMID:21454698; 22 more
- Rint1: ISO from ClinVar; ISO from ClinVar PMID:17576681; ISO from ClinVar PMID:25050558
- Rnasel: ISO from ClinVar PMID:12415269
- Rnf43: ISO from ClinVar PMID:24033266
- Rps20: ISO from ClinVar; ISO from ClinVar PMID:24941021; ISO from ClinVar PMID:25741868
- Runx1: ISO from ClinVar PMID:12172547
- Samd9: ISO from ClinVar PMID:25741868
- Samd9l: ISO from ClinVar PMID:25741868
- Sdha: ISO from ClinVar PMID:10721988; ISO from ClinVar PMID:10746566
- Sdhaf2: ISO from ClinVar PMID:16199547; ISO from ClinVar PMID:17576681
- Sdhb: ISO from ClinVar PMID:11404820; ISO from ClinVar PMID:30152102; ISO from ClinVar PMID:31104306; 8 more
- Sdhc: ISO from ClinVar PMID:11062460
- Sdhd: ISO from ClinVar PMID:10323245; ISO from ClinVar PMID:10657297
- Sema6a: ISO from ClinVar PMID:17963004
- Sh2b3 (SH2B adaptor protein 3): ISO from ClinVar PMID:20404132; ISO from ClinVar PMID:23908464
- Slc12a2: ISO from ClinVar PMID:18487285
- Slc22a4: ISO from ClinVar PMID:18487285
- Slc25a2: ISO from ClinVar PMID:18487285
- Slc26a2: ISO from ClinVar PMID:17963004
- Slx4: ISO from ClinVar; ISO from ClinVar PMID:22911665
- Smad4: ISO from ClinVar PMID:10398437; ISO from ClinVar PMID:10441006
- Smarca4: ISO from ClinVar PMID:15756273; ISO from ClinVar PMID:16199547
- Smarcb1: ISO from ClinVar PMID:10521299
- Smarce1: ISO from ClinVar PMID:16199547; ISO from ClinVar PMID:17576681
- Sncaip: ISO from ClinVar PMID:18487285
- Snx2: ISO from ClinVar PMID:17963004
- Spink1: ISO from ClinVar PMID:17963004
- Spink9: ISO from ClinVar PMID:17963004
- Stard4: ISO from ClinVar PMID:18487285
- Stk11: ISO from ClinVar PMID:10207048; ISO from ClinVar PMID:10208439; ISO from ClinVar PMID:9887330
- Stk32a: ISO from ClinVar PMID:17963004
- Sufu: ISO from ClinVar PMID:12068298
- Tert: ISO from ClinVar PMID:15814878; ISO from ClinVar PMID:16247010
- Tgfbi: ISO from ClinVar PMID:17963004
- Tmco6: ISO from ClinVar PMID:17963004
- Tmem127: ISO from ClinVar PMID:16199547; ISO from ClinVar PMID:17576681
- Toe1: ISO from ClinVar PMID:12056405
- Tp53: ISO from ClinVar PMID:10064694; ISO from ClinVar PMID:17572079; ISO from ClinVar PMID:17576681; 54 more
- Tsc1: ISO from ClinVar PMID:00224510; ISO from ClinVar PMID:10090883; ISO from ClinVar PMID:10227394
- Tsc2: ISO from ClinVar PMID:10090883; ISO from ClinVar PMID:10205261; ISO from ClinVar PMID:32005694; 5 more
- Tspan31: ISO from ClinVar PMID:17576681; ISO from ClinVar PMID:20668451
- Tssk1b: ISO from ClinVar PMID:18487285
- Ube2b: ISO from ClinVar PMID:18487285
- Ube2d2: ISO from ClinVar PMID:17963004
- Vhl: ISO from ClinVar PMID:10088816; ISO from ClinVar PMID:24166983; ISO from ClinVar PMID:24335534; 14 more
- Wnt8a: ISO from ClinVar PMID:18487285
- Wrap53: ISO from ClinVar PMID:17576681; ISO from ClinVar PMID:20301779; ISO from ClinVar PMID:21205863
- Wt1 (WT1 transcription factor): ISO from ClinVar PMID:18559874; ISO from ClinVar PMID:22703879; ISO from ClinVar PMID:25741868
- Xpc: ISO from ClinVar PMID:25741868
- Xrcc2: ISO from ClinVar PMID:11118202; ISO from ClinVar PMID:12455067
- Ythdc2: ISO from ClinVar PMID:17963004

Genes annotated directly: ISO from ClinVar (5):
- Sbds (Sbds, ribosome maturation factor)
- Brcc3 (BRCA1/BRCA2-containing complex subunit 3)
- Cyld (CYLD lysine 63 deubiquitinase)
- Fntb (farnesyltransferase, CAAX box, subunit beta)
- Fam20a (FAM20A, golgi associated secretory pathway pseudokinase)

Identifier: DOID:9007071
Synonyms: hereditary cancer; HEREDITARY CANCER-PREDISPOSING SYNDROME; Hereditary Cancer Syndrome; hereditary cancer syndromes; hereditary neoplastic syndrome
Parent terms: is a disease of cellular proliferation; is a syndrome; is a genetic disease
Child terms with annotated genes: familial adenomatous polyposis (36); Cowden syndrome 1 (5); Birt-Hogg-Dube syndrome (3); Brooke-Spiegler syndrome (1); juvenile polyposis syndrome (6); familial chronic myelocytic leukemia-like syndrome (1); diaphyseal medullary stenosis with malignant fibrous histiocytoma (1); mismatch repair cancer syndrome (13); dysplastic nevus syndrome (4); tuberous sclerosis (11); WAGR syndrome (3); hereditary multiple exostoses (10); nephroblastoma (90); Li-Fraumeni syndrome (6); multiple endocrine neoplasia (15); Peutz-Jeghers syndrome (2); Lynch syndrome (61); familial meningioma (16); hereditary breast ovarian cancer syndrome (180); neurofibromatosis (21); Melanoma-Pancreatic Cancer Syndrome (1); Hereditary Leiomyomatosis and Renal Cell Cancer (2); Hereditary Paraganglioma-Pheochromocytoma Syndromes (67); Familial Cutaneous Collagenoma (1); Infantile Capillary Hemangioma (7)
